GO term: sensory neuron axon guidance
Species: Danio rerio
Database: Gene Ontology annotations
Description: The process in which the migration of an axon growth cone of a sensory neuron is directed to a specific target site in response to a combination of attractive and repulsive cues. A sensory neuron is an afferent neuron conveying sensory impulses.
Identifier: GO:0097374
Parent terms: is a axon guidance
Aspect: biological process
Evidence codes: IGI genetic interaction; IMP mutant phenotype

Genes annotated directly (4):
- ext2 (exostosin glycosyltransferase 2): acts upstream of or within, IGI with ZFIN:ZDB-GENO-130821-6, ZFIN:ZDB-MRPHLNO-120419-2 PMID:22326027; IGI with ZFIN:ZDB-GENO-130821-6, ZFIN:ZDB-MRPHLNO-120419-4 PMID:22326027; IMP PMID:22326027
- ptprfb (protein tyrosine phosphatase receptor type Fb): acts upstream of or within, IGI with ZFIN:ZDB-GENO-130821-6, ZFIN:ZDB-MRPHLNO-120419-2 PMID:22326027; IGI with ZFIN:ZDB-GENO-130821-6, ZFIN:ZDB-MRPHLNO-120419-4 PMID:22326027; IGI with ZFIN:ZDB-MRPHLNO-120419-1, ZFIN:ZDB-MRPHLNO-120419-2 PMID:22326027; IGI with ZFIN:ZDB-MRPHLNO-120419-3, ZFIN:ZDB-MRPHLNO-120419-4 PMID:22326027; 1 more
- ptprfa (protein tyrosine phosphatase receptor type Fa): acts upstream of or within, IGI with ZFIN:ZDB-MRPHLNO-120419-1, ZFIN:ZDB-MRPHLNO-120419-2 PMID:22326027; IGI with ZFIN:ZDB-MRPHLNO-120419-3, ZFIN:ZDB-MRPHLNO-120419-4 PMID:22326027; IMP PMID:22326027
- mmp25b (matrix metallopeptidase 25b): acts upstream of or within, IMP PMID:25074687
